Organism: Homo sapiens
Source: Harmonizome dataset TargetScan Predicted Conserved microRNA Targets
Set type: microRNA
Association: target gene-microRNA associations predicted using conserved miRNA seed sequences
Measurement: association by computational motif search

Genes (441):
TMEM168, INTS14, SERP1, ENTPD7, SERPINB2, HOXB6, FAABTP, CFTR, MAGED1, TMEM167B, SMARCE1, LONRF1, SIKE1, PTGS2, RICTOR, METAP1, ABHD17C, C12orf42, PPP1R12A, RAB8B, SF1, LENG8, ZNF396, MICOS10, NOX5,
SECISBP2, WDR33, CSMD1, SPATA18, POGLUT1, ETNK1, MTMR9, PRPF40B, SLC25A53, SCN1B, OSBPL3, ZRANB2, IRF2, IL1RAP, ELMOD1, AFG3L2, HYCC2, PCDHGA1, BCL2L1, PCDHGA6, PCDHGA7, PCDHGA4, PCDHGA5, PCDHGC5, PCDHGC4,
PCDHGB3, PCDHGA12, PCDHGA11, UBE2I, SRSF6, CTNS, PCDHGB4, PCDHGB5, PCDHGB6, PCDHGB7, PCDHGB1, PCDHGC3, PCDHGA10, PCDHGA3, PCDHGA2, STIM1, ZDHHC2, UBTF, PCDHGA9, PCDHGB2, FBRSL1, PSKH1, PCDHGA8, ADGRB1, RPS6KL1,
CYB5D1, SLC12A6, MRPL35, NFATC3, THEMIS2, SUMO3, BCR, RALGPS1, OXSR1, SDHC, SRSF2, KPNA3, ITPR3, ETS1, CHD3, KIAA1755, CORO2A, MEF2C, RNF138, CELF2, ENTPD4, EPHA6, BRWD1, UQCR10, AUH,
MYCL, IQSEC2, PARP11, CPEB3, ANKRD23, CCDC9B, NUP58, SCD, FOXP3, SLAMF1, TRAF7, SYT9, MCL1, SLC2A10, SLC6A6, DVL3, LIMK1, TPBGL, SNX6, SLC12A5, EBI3, ZBTB20, RCAN2, DHX33, HCN4,
SMUG1, UBQLN1, HIF1AN, GRB10, URM1, PLXNA4, CHST4, NLN, NAALADL2, DIPK2B, AHNAK, KY, IRF1, DDN, IHO1, SMG1, FCGRT, SHISAL1, PSME3, OGDH, TRMT1L, TMEM37, USP27X, FGD5, PALD1,
UBN1, CHI3L1, CRTAP, TMEM200B, SPTBN4, ACP7, DCAF10, ELOVL1, CD34, ARAF, CNTNAP1, KLHDC8B, CORIN, MAP4K4, FRMPD4, PAG1, POLD3, RBFOX1, TTL, LZTS3, LSM11, ESRP1, LRRC25, TSPOAP1, UBAP2L,
MLLT3, B3GNT7, RNF150, UCK2, SLC44A1, CLCN5, OPN3, CCDC69, XK, RASSF1, KCNJ11, CYP19A1, IFT38, CBLN3, HDHD5, KCNJ10, CEP85, PIK3IP1, KLHDC3, NPAS3, LUC7L3, PABIR1, ANAPC15, NDEL1, ADGRL1,
ACBD5, CAPN5, ADCYAP1R1, SLC25A4, AQP4, ZNF740, SCN4A, RPS6KA4, H1-0, SGSM2, MIDEAS, GGA2, STARD9, ACVR2A, PSAPL1, ARID3B, EGLN2, LPIN3, APOBR, TMEM120B, DTX4, ARMC8, ZNF580, GLO1, ADISSP,
TRPS1, PPP1R15B, DNALI1, RBM14, CYRIA, FIGNL2, CHP1, THAP1, RUNX1T1, KMT5C, LRIG2, MAPK8IP3, ABL2, PPARGC1B, GPR153, MAP3K13, KAT7, LIPT2, HCN2, SMC1A, TNKS, B4GALT2, INO80D, VAV3, PIK3R5,
TTC7A, FGF5, DMWD, KDM2A, PTAFR, ZDHHC23, RPS10-NUDT3, NUDT3, TAB1, ATOH7, IKZF2, NMNAT2, DCTN1, ABTB2, EMP2, EEFSEC, JADE2, EPB41L1, USP21, TET3, HOXC10, PHF8, KIAA1671, SIRPA, PAX6,
IMPDH1, SLAMF6, PCDH17, CDV3, SEPTIN11, SRRM4, RUSC2, PLCB3, SH2B3, UVRAG, MEOX1, SRGAP3, CADM2, UGGT1, NIPA1, STK40, SSBP4, ZNF862, ZFYVE26, MFHAS1, OSBP, SCN7A, CD93, FTO, DLC1,
ATP2A3, PRDM12, CAMK2A, PTMS, HUWE1, BSN, NFYA, CNIH2, TMEM125, CCND2, E2F6, RASGRP1, HDAC5, PBX4, BMPR2, VANGL2, TBKBP1, CPT1A, ARK2N, BEGAIN, PXMP4, UBE2R2, TRANK1, CTDSP2, MSTO1,
NKPD1, NKIRAS2, PEX26, DENND1B, EPHA10, MAT1A, SLC2A3, LRRC59, CCER1, PPM1H, FBRS, DIRAS2, STX1B, NCKIPSD, USP35, GFOD2, MFAP3L, ARHGEF39, BCL2L2, PSD, DAPK2, SACK1F, RIMKLA, CD59, COL11A2,
PAX5, BAZ2A, RANBP2, PELI2, GALNT10, SNX18, PLEKHM3, UBN2, LOXL1, KCNK3, AQP1, ERGIC1, PDE4C, KIAA0930, GABBR2, ARK2C, MXD1, FZD3, FOXP4, THRA, SRC, DUSP16, FSCN1, TMEM86A, EDAR,
ONECUT2, VPS37D, ZBTB40, ZNF827, GDF11, CBX5, GPD1, FAM124A, RAB27B, TSTD2, PRR14L, TENT5C, FBXO33, IGF1, MLEC, PDE7B, ZBTB7A, KCNA6, SHISA6, ACVR2B, DNAJB2, SYT14, MMAA, STEAP2, SF3B3,
RNF185, XYLT1, BMF, VPS36, RORA, QKI, IGLON5, PTPRD, NECTIN1, SOX11, ATP2B4, RNF44, LPP, HOXC6, GPR173, STUM, ZDHHC9, CISD3, OLFML2A, NAA40, LRTOMT, GIGYF2, LYRM2, ADARB2, PPP1R9A,
SLC31A1, MLLT6, MEX3A, CBL, ARRB1, EXOC5, ERLIN2, SLC1A4, IGF2BP1, TNRC6C, TOR1AIP2, ZFTA, PTCH1, THRB, SNPH, ANKFY1

Gene list: hsa-miR-4649-3p
Link: http://www.targetscan.org/cgi-bin/targetscan/vert_70/targetscan.cgi?mirg=hsa-miR-4649-3p
